actin cytoskeleton (GO:0015629)
Caenorhabditis elegans, WormEnrichr library GO Cellular Component GeneRIF Predicted zscore

Set type: genes predicted for the term from their co-expression with genes already linked to it

Genes (200):
acy-3, aex-3, afd-1, ajm-1, alg-1, apa-2, apl-1, atf-2, atgp-1, attf-4, B0198.3, bam-2, bicd-1, blmp-1, C06B8.7, C11E4.6, C34F6.10, cbp-1, cdh-1, cdh-3, cdh-5, cdh-9, cfi-1, chd-7, che-3,
chts-1, clc-8, clec-78, col-76, col-99, crb-1, ddr-1, ddr-2, deb-1, dep-1, dex-1, dgn-1, dip-2, dlg-1, dnbp-1, dre-1, dys-1, egl-19, egl-30, egl-44, emb-9, ephx-1, epi-1, eps-8, exc-7,
F07C6.4, F10G8.8, F11D5.1, F13D2.1, F14B8.5, F21C10.7, F25F8.1, F33G12.6, F42C5.9, F43B10.1, F46H5.4, F54D1.6, fasn-1, fdgt-1, fln-2, fmi-1, fmil-1, frm-3, frm-5.1, frm-7, gck-4, gei-8, gid-2, gldi-9, gogo-1,
gpb-1, grdn-1, grh-1, H11E01.3, hbl-1, hda-4, hlb-1, hum-4, hum-6, igcm-1, inx-1, jac-1, jmjd-3.1, jph-1, K09F5.6, ketn-1, klc-2, klp-3, lam-2, ldb-1, let-2, let-526, let-805, lim-8, lin-14,
lin-17, lin-59, lrch-1, lrk-1, lrp-2, ltd-1, madd-2, magi-1, max-1, mig-10, mig-15, mig-38, mig-39, mig-6, mrp-1, myrf-2, nab-1, ncam-1, nhr-3, nlr-1, noah-2, osg-1, pac-1, par-1, pat-2,
pat-4, plx-1, plx-2, prmn-1, ptp-1, ptp-3, ptrn-1, R03H10.2, rbc-1, rga-9, rgl-1, rig-1, rig-3, rpm-1, rrc-1, rsf-1, sax-3, sec-16A.2, set-16, set-19, shn-1, slo-1, sma-1, sma-9, snf-1,
sorb-1, spc-1, spv-1, sup-12, sup-37, syd-2, syg-1, syg-2, T23F2.2, T28D6.4, tag-278, ten-1, tln-1, tmc-2, tmem-24, tns-1, toca-1, tsp-14, ttyh-1, tub-2, uig-1, unc-112, unc-16, unc-33, unc-44,
unc-5, unc-51, unc-52, unc-53, unc-68, unc-70, unc-73, unc-82, unc-83, vab-10, vab-19, W01C8.5, W03G11.4, W05F2.4, wdfy-3, wdr-62, Y39G10AR.11, Y43F8C.3, Y64G10A.7, Y75B8A.6, zag-1, zfh-2, zfp-1, ZK287.1, zoo-1
